Tofacitinib
Homo sapiens, KEA3, KinomeScan library

Content: kinases bound by a drug in KINOMEscan assays

Kinases bound (4):
JAK2 JAK3 JAK1 TYK2
